positive regulation of actin nucleation
Homo sapiens, Gene Ontology annotations

Any process that activates or increases the frequency, rate or extent of actin nucleation, the initial step in the formation of an actin filament in which actin monomers combine to form a new filament.

Identifier: GO:0051127
Synonyms: up regulation of actin nucleation; up-regulation of actin nucleation; upregulation of actin nucleation
Parent terms: is a regulation of actin nucleation; is a positive regulation of cytoskeleton organization; is a positive regulation of supramolecular fiber organization
Regulates: positively regulates actin nucleation
Child terms with annotated genes: positive regulation of Arp2/3 complex-mediated actin nucleation (8)
Aspect: biological process
Evidence codes: IDA direct assay; IEA electronic annotation; IMP mutant phenotype

Genes annotated directly (3):
- GSN (gelsolin): involved in, IMP PMID:19666531; IEA
- SCIN (scinderin): involved in, IMP PMID:19666531; IEA
- WHAMM (WASP homolog associated with actin, golgi membranes and microtubules): involved in, IDA PMID:18614018

Further genes annotated to more specific terms (8):
- NCKAP1 (NCK associated protein 1)
- WASF3 (WASP family member 3)
- BRK1 (BRICK1 subunit of SCAR/WAVE actin nucleating complex)
- ABI2 (abl interactor 2)
- CYFIP1 (cytoplasmic FMR1 interacting protein 1)
- WASF2 (WASP family member 2)
- FCHSD2 (FCH and double SH3 domains 2)
- WASF1 (WASP family member 1)
